Organism: Homo sapiens
Source: Harmonizome dataset GO Cellular Component Annotations 2025
Set type: cellular component
Association: gene-cellular component associations from curated gene annotations
Measurement: association by literature curation

Genes (281):
AIF1, KIF9, KRT18, DST, PAWR, MAP1S, DYNC1LI1, TUBA1C, KRT5, RAC2, TPM2, CASP1, KIF2C, KRT80, CCT7, DRC4, KIF23, ACTN2, MAPRE1, PKP1, DSPP, TUBE1, AKNA, CCT2, MICAL1,
SLC1A4, BCL2L11, CDK5RAP2, TCP11L1, TUBAL3, KIF3A, NCKIPSD, MYO9A, ACKR2, TUBB, LIMA1, KIF13A, CCT3, KRT8, DNM3, TRIM63, MAP4, KRT2, CDK5RAP3, TWF1, RCSD1, TBCD, CAMSAP1, TWF2, INF2,
CCT8, KATNAL2, RADIL, KIFC1, KIF17, TUBB8, KRT14, GAS2L1, ACTG1, LMNA, KRT76, MYO6, POTEF, TPM3, TPM4, CEP57, TUBB4B, DIAPH1, DNAJA3, PALLD, PKP2, KIF21A, LMOD1, BBLN, CIMAP1A,
TPPP3, LMOD2, POLG2, AVIL, SPEF1, VIM, KIF5C, BAG2, EML4, KIF7, COBL, FLACC1, RHOQ, DYNC1I2, TRIM54, SPTBN4, ACTA1, TPPP2, RTN2, MAP6, KIF13B, DNM1L, KIF20B, MAP3K11, KIF1B,
MTA1, KIF2B, METAP1, HDAC6, KRT6C, MISP, PLS3, TUBA3C, KRT75, SEPTIN9, KIF22, TRIM55, GFAP, SARM1, PRPH2, DCDC2B, TSC1, ACTN1, TUBB3, SHROOM4, POTEJ, MAPT, TUBB2B, POF1B, MATCAP1,
MAP7D2, FGF13, NEFM, KIF3B, MYO1B, MYO9B, EZR, PPL, TLK2, DNM1, NEFL, KIF5B, MACF1, PLEC, CLIP1, FSD1, TMOD1, PKN1, CLASP2, MX1, ACTC1, CTTN, SYBU, RNASE1, ODF1,
TOGARAM1, ANXA1, CDK5, FHDC1, DIAPH2, KIF27, TUBA3E, TUBB8B, POTEI, KRT10, PROC, GJB6, NES, KIF6, IQGAP1, TUBB4A, TUBA1A, TUBA1B, CDK2AP2, PNN, HCK, KATNB1, COTL1, DIAPH3, KRT20,
WAS, AMOT, KRT4, DLG1, KIF25, CCT6A, GAS2, DYNC1H1, MED12, SHTN1, KIF1A, MX2, KIF3C, TEK, TBCE, KIF12, INA, TUBA3D, DCTN1, MARK2, MAP1B, KIF24, DCDC2, TUBG2, ACTN3,
BFSP2, SYNJ1, CRHBP, ABI2, SIRT2, AFAP1, DCDC2C, KRT7, KIF21B, KIF20A, TPPP, CORO1B, TMEM232, HLA-DRB1, MTCL2, MPG, DPP9, EPPK1, ACTL8, KIF16B, TCP1, WIPF1, DPYSL2, EML1, KCNAB2,
DMTN, CCT4, BFSP1, KIF2A, PYCARD, KIF15, TUBD1, LUZP1, TOX4, ACTBL2, KIF19, TBCC, SLC25A23, CCT5, KRT3, IQGAP2, ARHGAP6, KIF5A, DYRK1A, KIF14, KIFC2, DYNC2H1, DES, GAS2L2, KATNAL1,
PLS1, DISC1, KRT16, TUBB2A, NDRG1, EVPL, TPM1, KIF1C, CORO1A, BEX4, AIF1L, TUBA8, MID2, MAP6D1, TUBB6, MICAL2, POTEE, EFHC2, SYNM, TTLL1, MAP2K2, CENPE, LRPPRC, KIF11, TUBA4A,
MEFV, ARHGEF2, DNM2, NPPC, CCDC66, MYO5A

Set: polymeric cytoskeletal fiber
Link: http://amigo.geneontology.org/amigo/term/GO:0099513
